NAD metabolic process (GO:0019674)
Rattus norvegicus, miEAA, GO Annotations indirect mature

microRNAs (1):
- rno-miR-378a-3p
